stomatitis, aphthous
Homo sapiens, Harmonizome dataset GAD Gene-Disease Associations

Set type: disease
Association: gene-disease associations curated from genetic association studies
Measurement: genetic association by data aggregation from genome-wide association and other genetic association studies

Genes (9):
- HLA-A (major histocompatibility complex, class I, A)
- TNF (tumor necrosis factor)
- IL1B (interleukin 1 beta)
- IL1RN (interleukin 1 receptor antagonist)
- IL1A (interleukin 1 alpha)
- HLA-DRB1 (major histocompatibility complex, class II, DR beta 1)
- IL10 (interleukin 10)
- HLA-B (major histocompatibility complex, class I, B)
- IL6 (interleukin 6)
